Miyoshi myopathy
Homo sapiens, GenCC gene-disease validity submissions

Identifier: MONDO:0009685

Genes (1):
- DYSF (dysferlin): supportive (autosomal recessive, Orphanet) PMID:18853459
